combined immunodeficiency with skin granulomas
Homo sapiens, GenCC gene-disease validity submissions

Identifier: MONDO:0009306

Genes (2):
- RAG1 (recombination activating 1): supportive (autosomal recessive, Orphanet) PMID:18463379
- RAG2 (recombination activating 2): supportive (autosomal recessive, Orphanet) PMID:18463379
